Phenotype: Prominent digit pad
Species: Homo sapiens
Database: Human Phenotype Ontology gene annotations
Description: A soft tissue prominence of the ventral aspects of the fingertips or toe tips.
Identifier: HP:0011298
Parent terms: is a Regional abnormality of skin
Child terms with annotated genes: Prominent fingertip pads (52)

Genes with this phenotype in their diseases (3):
- KMT2A (lysine methyltransferase 2A): Wiedemann-Steiner syndrome (OMIM:605130, 3/3)
- TWIST2 (twist family bHLH transcription factor 2): Barber-Say syndrome (OMIM:209885, 1/12)
- FOXP1 (forkhead box P1): intellectual disability-severe speech delay-mild dysmorphism syndrome (OMIM:613670, 1/1)

Further genes annotated to more specific terms (51):
- GJA8 (gap junction protein alpha 8)
- KANSL1 (KAT8 regulatory NSL complex subunit 1)
- GJA5 (gap junction protein alpha 5)
- CHD1 (chromodomain helicase DNA binding protein 1)
- CREBBP (CREB binding lysine acetyltransferase)
- SLC35C1 (solute carrier family 35 member C1)
- KDM6A (lysine demethylase 6A)
- EMC1 (ER membrane protein complex subunit 1)
- DEAF1 (DEAF1 transcription factor)
- EBF3 (EBF transcription factor 3)
- NOTCH3 (notch receptor 3)
- MED12 (mediator complex subunit 12)
- AHDC1 (AT-hook DNA binding motif containing 1)
- NR2F1 (nuclear receptor subfamily 2 group F member 1)
- NAA10 (N-alpha-acetyltransferase 10, NatA catalytic subunit)
- FOXP2 (forkhead box P2)
- H4C5 (H4 clustered histone 5)
- MED12L (mediator complex subunit 12L)
- CCDC22 (CCC complex scaffolding subunit CCDC22)
- LZTR1 (leucine zipper like post translational regulator 1)
- DHX30 (DExH-box helicase 30)
- CTCF (CCCTC-binding factor)
- EZH2 (enhancer of zeste 2 polycomb repressive complex 2 subunit)
- CAPRIN1 (cell cycle associated protein 1)
- ARID1B (AT-rich interaction domain 1B)
- PKDCC (protein kinase domain containing, cytoplasmic)
- JARID2 (jumonji and AT-rich interaction domain containing 2)
- ADNP (activity dependent neuroprotector homeobox)
- ATN1 (atrophin 1)
- MAP1B (microtubule associated protein 1B)
- HNRNPH2 (heterogeneous nuclear ribonucleoprotein H2)
- TBL1XR1 (TBL1X/Y related 1)
- KPTN (kaptin, actin binding protein)
- RPS23 (ribosomal protein S23)
- PRR12 (proline rich 12)
- KMT2D (lysine methyltransferase 2D)
- NOS3 (nitric oxide synthase 3)
- NXN (nucleoredoxin)
- RUSC2 (RUN and SH3 domain containing 2)
- TCF4 (transcription factor 4)
- H3-3B (H3.3 histone B)
- BCOR (BCL6 corepressor)
- NFIX (nuclear factor I X)
- ZNF407 (zinc finger protein 407)
- KDM6B (lysine demethylase 6B)
- KDM2B (lysine demethylase 2B)
- WAC (WW domain containing adaptor with coiled-coil)
- ZNF292 (zinc finger protein 292)
- EP300 (EP300 lysine acetyltransferase)
- PAK3 (p21 (RAC1) activated kinase 3)
- DDX59 (DEAD-box helicase 59)
